Organism: Rattus norvegicus
Source: Rat Genome Database disease ontology annotations
Evidence codes: ISO sequence orthology

Genes annotated directly (1):
- Smg9 (SMG9 nonsense mediated mRNA decay factor): ISO from OMIM; ISO from ClinVar PMID:25741868

Disease: HEART AND BRAIN MALFORMATION SYNDROME
Identifier: DOID:9006295
Synonyms: HBMS; NEDHBM; NEURODEVELOPMENTAL DISORDER WITH HEART AND BRAIN MALFORMATIONS
Parent terms: is a microphthalmia; is a heart septal defect; is a syndrome; is a Nervous System Malformations; is a Psychomotor Disorders
